membrane assembly
Bos taurus, Gene Ontology annotations

The aggregation, arrangement and bonding together of a set of components to form a membrane.

Identifier: GO:0071709
Parent terms: is a cellular component assembly; is a membrane organization; part of membrane biogenesis
Child terms with annotated genes: membrane raft assembly (9); nuclear membrane reassembly (11); postsynaptic membrane assembly (3); presynaptic membrane assembly (3); cornified envelope assembly (3)
Aspect: biological process
Evidence codes: IBA biological aspect of ancestor; IEA electronic annotation

Genes annotated directly (3):
- ANK3 (ankyrin 3): involved in, IEA
- SPTBN1 (spectrin beta, non-erythrocytic 1): involved in, IEA
- TLCD2 (TLC domain containing 2): involved in, IBA; IEA

Further genes annotated to more specific terms (26):
ANKLE2, BANF1, CAV1, CAV2, CAV3, CHMP1B, CHMP3, CHMP4A, CHMP4C, CHMP5, CHMP6, DMKN, EMP2, FLOT1, HDAC3, ILK, IQGAP1, LEMD2, LRP4, NLGN2, NLGN3, PACSIN2, REEP4, S100A10, SPAST,
STX2
